Organism: Homo sapiens
Source: miEAA, miRPathDB GO Molecular function mature

microRNAs (3):
hsa-miR-199a-3p, hsa-miR-200b-3p, hsa-miR-200c-3p

microRNA set: vascular endothelial growth factor-activated receptor activity
